Organism: Drosophila melanogaster
Source: Alliance of Genome Resources disease annotations
Evidence codes: IEA electronic annotation

Associated genes (1):
- Ptx1 (Ptx1): implicated via orthology, IEA based on PITX2 (Hsa)

Disease: ring dermoid of cornea
A corneal disease characterized by annular limbal dermoids with corneal and conjunctival extension that has material basis in heterozygous mutation in the PITX2 gene on chromosome 4q25.
Identifier: DOID:0111548
Synonyms: bilateral, annular limbal dermoids with corneal and conjunctival extension; RDC; ring dermoid syndrome
Parent terms: is a autosomal dominant disease; is a corneal disease; is a dermoid cyst; is a conjunctival disease
